# synucleinopathy

Organism: Mus musculus
Source: Alliance of Genome Resources disease annotations
Further genes annotated only to more specific terms: 365
Evidence codes: IEA electronic annotation

A neurodegenerative disease that is characterized by the abnormal accumulation of aggregates of alpha-synuclein protein in neurons, nerve fibres or glial cells.

Associated genes (7):
- Dctn1 (dynactin 1): marker via orthology, IEA based on Dctn1 (Rno)
- Dctn2 (dynactin 2): marker via orthology, IEA based on Dctn2 (Rno)
- Kif1a (kinesin family member 1A): marker via orthology, IEA based on Kif1a (Rno)
- Kif1b (kinesin family member 1B): marker via orthology, IEA based on Kif1b (Rno)
- Lrrk2 (leucine-rich repeat kinase 2): implicated via orthology, IEA based on Lrrk2 (Rno)
- Myo5a (myosin VA): implicated via orthology, IEA based on Myo5a (Rno)
- Snca (synuclein, alpha): implicated via orthology, IEA based on SNCA (Hsa)

Identifier: DOID:0050890
Synonyms: alpha synucleinopathies; alpha-synucleinopathy; alpha synuclein pathologies; alpha synuclein pathology; a-synucleinopathies; a-synucleinopathy
Parent terms: is a neurodegenerative disease; is a Proteostasis Deficiencies
Child terms with annotated genes: Parkinson's disease (351); multiple system atrophy (23)
